Organism: Mus musculus (genes given as human orthologs)
Source: Harmonizome dataset MPO Gene-Phenotype Associations
Set type: phenotype
Association: gene-phenotype associations from phenotyping studies of knockout mice
Measurement: association by various assays depending on phenotype

Genes (7):
CCN1, NRG1, PITX2, PKD1, RXRA, TGFB2, TLL1

Set: abnormal fetal atrioventricular canal septation
anomaly in the process by which the dorsal and ventral endocardial cushions develop in the walls of the common atrioventricular canal, grow toward each other and fuse, dividing the common atrioventricular canal into right and left atrioventricular canals and the atrioventricular septum (Mammalian Phenotype Ontology, MP_0010599)
Link: http://www.informatics.jax.org/searches/Phat.cgi?id=MP:0010599
